GO term: netrin receptor activity
Species: Mus musculus
Database: Gene Ontology annotations
Description: Combining with a netrin signal and transmitting the signal from one side of the membrane to the other to initiate a change in cell activity.
Identifier: GO:0005042
Parent terms: is a transmembrane signaling receptor activity
Child terms with annotated genes: netrin receptor activity involved in chemorepulsion (1)
Aspect: molecular function
Evidence codes: IBA biological aspect of ancestor; IDA direct assay; IEA electronic annotation; ISO sequence orthology

Genes annotated directly (6):
- Dcc (DCC netrin 1 receptor): enables, ISO
- Unc5a (unc-5 netrin receptor A): enables, IEA; IBA; ISO
- Unc5b (unc-5 netrin receptor B): enables, IEA; IBA; ISO
- Unc5c (unc-5 netrin receptor C): enables, IDA PMID:10964959; IEA; IBA
- Unc5cl (unc-5 family C-terminal like): enables, IEA; IBA
- Unc5d (unc-5 netrin receptor D): enables, IEA; IBA
